Organism: Homo sapiens
Source: MSigDB 2026.2.Hs, BioCarta pathways

Members (15):
- FUT9 (fucosyltransferase 9)
- B3GALT1 (beta-1,3-galactosyltransferase 1)
- ST3GAL4 (ST3 beta-galactoside alpha-2,3-sialyltransferase 4)
- MAN2C1 (mannosidase alpha class 2C member 1)
- MAN1A2 (mannosidase alpha class 1A member 2)
- FUT5 (fucosyltransferase 5)
- FUT6 (fucosyltransferase 6)
- FUT7 (fucosyltransferase 7)
- MAN1C1 (mannosidase alpha class 1C member 1)
- MAN2A2 (mannosidase alpha class 2A member 2)
- MAN1A1 (mannosidase alpha class 1A member 1)
- MAN2B1 (mannosidase alpha class 2B member 1)
- ST8SIA4 (ST8 alpha-N-acetyl-neuraminide alpha-2,8-sialyltransferase 4)
- B3GALT2 (beta-1,3-galactosyltransferase 2)
- FUT4 (fucosyltransferase 4)

Gene set: BIOCARTA_AMAN_PATHWAY
Steps in the Glycosylation of Mammalian N-linked Oligosaccarides
